# Galvanic Skin Response

Organism: Homo sapiens
Source: Enrichr library PhenGenI Association 2021
Set type: genes mapped to variants associated with a trait
Resource: https://www.ncbi.nlm.nih.gov/gap/phegeni

Genes (17):
RNA5SP272, LINC00469, THEM4, RPS27P5, SNAP91, PSEN2, LINC01567, RIPK2, RBBP6, KRT126P, KRT8P28, RPL38, COL4A6, NRXN3, ARHGAP15, KRT77, ANKS1B
